Gene set: PMC9258116-12967 2022 3502 MOESM2 ESM.xlsx-cGMP-PKG 2倍-ID大写 PRKG1
Species: Homo sapiens
Database: Enrichr library Rummagene kinases
Study: PMC9258116
Set type: gene sets mined from supplementary tables of open-access papers
Resource: https://rummagene.com/

Genes (46):
KCNMB1, ROCK1, GNA11, NPPB, TRPC6, IRS1, KCNMB4, GUCY1A1, MYL9, ATP2B4, ADRA1D, IRAG1, ATP1A3, MYLK, PPP3CA, ATP1B1, KCNMA1, NFATC2, ADRB1, PLCB2, GUCY1B1, PRKG1, MAP2K1, GUCY1A2, PDE2A,
CALM1, PDE5A, MYLK2, ATP1A2, BDKRB2, ADCY5, MEF2C, ADRA1B, AGTR1, ITPR3, ATP2A3, SRF, PDE3A, CACNA1C, EDNRB, ADRB3, ATP1A4, ADCY8, ADCY1, CREB3, ADCY7
